anion transmembrane transporter activity
Homo sapiens, miEAA, miRPathDB GO Molecular function mature

microRNAs (3):
- hsa-miR-4639-5p
- hsa-miR-4689
- hsa-miR-6858-5p
